Disease: non-syndromic X-linked intellectual disability 105
Species: Xenopus tropicalis
Database: Alliance of Genome Resources disease annotations
Description: A non-syndromic X-linked intellectual disability characterized by borderline to moderate intellectual disability, variable poor or absent speech, and behavioral problems that has material basis in hemizygous mutation in the USP27X gene on chromosome Xp11.23.
Identifier: DOID:0112036
Synonyms: INTELLECTUAL DISABILITY, X-LINKED 105; MRX105; USP27X-RELATED CONDITION; XLID105; X-linked intellectual developmental disorder 105; X-linked mental retardation 105
Parent terms: is a non-syndromic X-linked intellectual disability; is a X-linked recessive disease
Evidence codes: IEA electronic annotation

Associated genes (1):
- usp22 (ubiquitin specific peptidase 22): implicated via orthology, IEA based on USP27X (Hsa)
